pulmonary valve formation (GO:0003193)
Mus musculus, miEAA, GO Annotations indirect mature

microRNAs (20):
mmu-miR-144-3p mmu-miR-466i-3p mmu-miR-709 mmu-miR-5135 mmu-miR-466q mmu-miR-8118 mmu-miR-466f-3p mmu-miR-298-5p mmu-miR-16-1-3p mmu-miR-503-3p mmu-miR-1195 mmu-miR-329-3p mmu-miR-3089-5p mmu-miR-672-3p mmu-miR-669c-3p mmu-miR-335-3p mmu-miR-467f mmu-miR-1199-5p mmu-miR-362-3p mmu-miR-7212-3p
